GO term: mitochondrial 3'-phospho-5'-adenylyl sulfate transmembrane transport
Species: Schizosaccharomyces pombe
Database: Gene Ontology annotations
Description: The process in which 3'-phospho-5'-adenylyl sulfate is transported across a mitochondrial membrane, into or out of the mitochondrion.
Identifier: GO:1990554
Parent terms: is a 3'-phospho-5'-adenylyl sulfate transmembrane transport
Aspect: biological process
Evidence codes: ISO sequence orthology

Genes annotated directly (1):
- mrx21 (coenzyme A/ diphosphate transporter): involved in, ISO
